Organism: Homo sapiens
Source: Enrichr library GO Molecular Function 2026
Set type: genes annotated to a Gene Ontology molecular function
Resource: http://www.geneontology.org/

Genes (35):
- MAL (mal, T cell differentiation protein (MAL blood group))
- MALT1 (MALT1 paracaspase)
- ROCK2 (Rho associated coiled-coil containing protein kinase 2)
- ADRM1 (ADRM1 26S proteasome ubiquitin receptor)
- SVBP (small vasohibin binding protein)
- NRDC (nardilysin convertase)
- APH1B (aph-1B gamma-secretase subunit)
- LGMN (legumain)
- EBAG9 (estrogen receptor binding site associated antigen 9)
- VCP (valosin containing protein)
- PINK1 (PTEN induced kinase 1)
- WDR48 (WD repeat domain 48)
- WDR20 (WD repeat domain 20)
- MAPK12 (mitogen-activated protein kinase 12)
- PCOLCE (procollagen C-endopeptidase enhancer)
- DMWD (DM1 locus, WD repeat containing)
- CAV1 (caveolin 1)
- TIFAB (TIFA inhibitor)
- NLRC4 (NLR family CARD domain containing 4)
- NDUFA13 (NADH:ubiquinone oxidoreductase subunit A13)
- TANK (TRAF family member associated NFKB activator)
- PRSS22 (serine protease 22)
- FURIN (furin, paired basic amino acid cleaving enzyme)
- PSME1 (proteasome activator subunit 1)
- APH1A (aph-1A gamma-secretase subunit)
- PCOLCE2 (procollagen C-endopeptidase enhancer 2)
- VSIR (V-set immunoregulatory receptor)
- PSME3 (proteasome activator subunit 3)
- PSME2 (proteasome activator subunit 2)
- PSENEN (presenilin enhancer, gamma-secretase subunit)
- NCSTN (nicastrin)
- PSMD14 (proteasome 26S subunit, non-ATPase 14)
- CASP8AP2 (caspase 8 associated protein 2)
- CLPX (caseinolytic mitochondrial matrix peptidase chaperone subunit X)
- PSME4 (proteasome activator subunit 4)

Gene set: Peptidase Activator Activity (GO:0016504)
